# CPXCR1 (CPX chromosome region candidate 1)

Organism: Homo sapiens
Source: ChEA3 tissue library, muscle
Content: genes co-expressed with the factor in samples of this tissue

Co-expressed genes (300):
MGAT4D VN1R7P GABRG1 AC105342.1 AC008565.1 FOXD4L5 GS1-54N10.1 TDRD15 PPIAL4G RP11-574M7.1 MORC1 OR11A1 C18orf63 HAUS6P2 PCSK5 DSG4 SLCO1A2 OR4A14P ABCC13 CCDC73 GABRG3 TMCO5A GRM5 ANKRD20A8P ANKRD30BP2
KMO STPG2 CDC27P1 CFHR5 RP1-274L7.4 GRAMD4P3 LDHAL6CP PHKBP1 CDH7 COL6A5 RAB6C-AS1 ROCK1P1 UGT8 AKR1B10P2 FAM9B ZNF72BP CYSLTR1 ANKRD20A3P DCDC1 LRTM3 OPRM1 USP17L11 DLGAP2 SLC15A5 RP11-341D18.2
SKINT1L GRIN2B HHLA1 EFCAB6 ADAM2 SAGE4P HTN1 C1orf141 OFCC1 CDC27P3 TBC1D8B REXO1L1P ARHGAP42P5 ST8SIA3 XKR9 RAD51AP2 ANKRD31 TOPAZ1 BAGE2 AMER2 TCP10L3 ADAM7 TMEM45A ABCA13 MAB21L3
SLC9A4 ZNF519P1 RP11-241F15.3 RP11-189G24.2 RP11-153M7.3 MORC4 BLOC1S6 BOD1L2 RP11-407P18.1 AC009541.1 SCML4 GABRR3 ADAM18 PACRGL CFAP54 MRE11P1 CIBAR2 ATP5MGL KCNV1 NME7 PCDHA4 CSMD3 ANKRD36BP2 CNGB3 RFX4
KSR2 PIWIL1 ZNF355P DNAH7 FTO DACH2 ASB3 HTN3 AC008132.13 MIPOL1 SLC6A14 MROH2B CCDC122 RP4-791C19.1 GLYATL1 GOLGA8CP ORC4 GRID2 UGT2A1 AC073065.3 PARP15 ASTN2 RP11-166J5.1 BNIP3P41 ODF2L
SSX6P AP002962.1 GNRHR2 RP3-428A13.1 CCDC169 SPC25 OR4F17 RP11-342F21.1 XRCC2 TMEM212 CHIAP2 PLA2G4D POU2AF1 HYDIN OR12D3 RP11-526D8.7 HERC2P8 TBC1D32 CFAP69 C4orf36 RP11-749H20.3 MGAT4C EYS KPNA5 SRD5A1
MUC7 OR2H1 GLIPR1L2 HERC2P5 RGSL1 MTCO1P1 TTLL9 RNF17 TCTN1 HSF5 ADGRG4 ZSCAN30 WDPCP DCC CTD-2311M21.2 POTEC ELAVL4 KLRD1 RP11-153I24.5 SVOPL TEX13C SEMG2 MC2R SULT1B1 GABRA1
FUT9 VN2R3P EXD1 PIK3C2G CLDN16 CYP46A1 ATP5F1AP10 TRAPPC3L SLC18A1 EPPIN F13B PABPC1P12 FAM241A DNAH12 RP11-629F19.1 NOS2P3 ZC3H11D SRRM4 AC018717.2 SPATA31D5P CALB1 DNAH6 RP11-698E18.1 TCAF2 CH17-125A10.1
RP11-313I2.5 PPP4R3C TPD52L3 ANKRD30A USH2A CHRNA7 PLCZ1 KYNU CFAP65 FSIP2 DNAH8 GOLGA6L22 ZNF519 INTU RGS13 SHISA9 TPTE SFTPB XKR4 ADH4 OPHN1 SUCLG2P4 LRRK1 RP11-626K17.5 SLC17A6
OR52A1 CXADRP3 TEX11 IYD UTS2B FRK CFHR4 MTCO3P39 ACSM2B SPINK9 FAM135B ZDHHC15 MYT1L RP11-64D22.1 OR10C1 SEPTIN14 RP11-402K9.1 BRS3 REDIC1 FAM228B RP11-557C9.1 NXNL2 MOBP L2HGDH CHIA
AC009299.4 HRG SHC4 ATP10B ZKSCAN3 IQCF3 SLC5A8 ZNF670-ZNF695 ZNF804B ST18 SCGB3A2 RP11-1134I14.2 MAP3K19 DYNAP RP11-313J2.1 ARHGAP15 KCNJ15 WDR72 TEX28 ACSM2A CDKL5 PAK5 RP11-331G2.6 ZNF471 HTR2C
LRRIQ1 GPR12 SCD5 DTHD1 ANKEF1 NIBAN3 POTEI OR7E94P OR4G1P TRPC5 RP11-209M4.1 ARMC3 AL023806.1 RP11-308D16.2 REG1CP GRM4 SLC19A4P CLLU1 RP5-1000K24.2 CPN2 GALR1 SHCBP1L ADGRF1 FAM111B USP26
